Organism: Homo sapiens
Source: Probes & Drugs

Targets (25):
- ACHE (acetylcholinesterase (Yt blood group)): biochemical pActivity 7.0
- ADORA3 (adenosine A3 receptor): biochemical pActivity 5.79
- ADRA1A (adrenoceptor alpha 1A): cellular pActivity 4.62
- ADRA2A (adrenoceptor alpha 2A): biochemical pActivity 5.42
- AR (androgen receptor): biochemical pActivity 7.7
- BCHE (butyrylcholinesterase): biochemical pActivity 5.13
- CHRM1 (cholinergic receptor muscarinic 1): cellular pActivity 5.03
- CHRM2 (cholinergic receptor muscarinic 2): biochemical pActivity 5.2
- DRD1 (dopamine receptor D1): biochemical pActivity 5.27
- DRD3 (dopamine receptor D3): biochemical pActivity 5.75
- ERG11: inhibitor
- HRH3 (histamine receptor H3): biochemical pActivity 4.63
- HSP90AA1 (heat shock protein 90 alpha family class A member 1): biochemical pActivity 6.63
- HTR1A (5-hydroxytryptamine receptor 1A): biochemical pActivity 4.91
- IDO1 (indoleamine 2,3-dioxygenase 1): biochemical pActivity 5.08; cellular pActivity 5.42
- KCNH2 (potassium voltage-gated channel subfamily H member 2): biochemical pActivity 5.77
- L3MBTL1 (L3MBTL histone methyl-lysine binding protein 1): biochemical pActivity 4.65
- OPRM1 (opioid receptor mu 1): biochemical pActivity 5.45
- PDE4A (phosphodiesterase 4A): biochemical pActivity 4.75
- PGR (progesterone receptor): biochemical pActivity 6.08
- PTGS1 (prostaglandin-endoperoxide synthase 1): biochemical pActivity 5.2
- SLC6A2 (solute carrier family 6 member 2): biochemical pActivity 5.48
- SLC6A3 (solute carrier family 6 member 3): biochemical pActivity 5.72
- SLC6A4 (solute carrier family 6 member 4): biochemical pActivity 5.54
- TBXA2R (thromboxane A2 receptor): cellular pActivity 4.84

Compound: SERTACONAZOLE
